Organism: Homo sapiens
Source: TransmiR v3, ChIP-seq

Level 1: binding at a predicted promoter (1):
- hsa-mir-12136

Level 2: binding at a promoter supported by high-throughput data (1):
hsa-mir-4485

Transcription factor: DNA2 (DNA replication helicase/nuclease 2)
